Disease: developmental and epileptic encephalopathy 58
Species: Xenopus laevis
Database: Alliance of Genome Resources disease annotations
Description: A developmental and epileptic encephalopathy characterized by onset in the first days or months of life of infantile spasms and refractory seizures, global developmental delay, and impaired intellectual development that has material basis in heterozygous mutation in the NTRK2 gene on chromosome 9q21.
Identifier: DOID:0080285
Synonyms: DEE58; early infantile epileptic encephalopathy 58; EIEE58
Parent terms: is a early infantile epileptic encephalopathy; is a autosomal dominant disease; is a developmental and epileptic encephalopathy
Evidence codes: IEA electronic annotation

Associated genes (2):
- ntrk2.S (neurotrophic receptor tyrosine kinase 2 S homeolog): implicated via orthology, IEA based on NTRK2 (Hsa)
- ntrk2.L (neurotrophic receptor tyrosine kinase 2 L homeolog): implicated via orthology, IEA based on NTRK2 (Hsa)
